Organism: Mus musculus
Source: miEAA, NPInter mature

microRNAs (2):
- mmu-miR-214-3p
- mmu-miR-741-3p

microRNA set: Hyou1
